Organism: Mus musculus
Source: Alliance of Genome Resources disease annotations
Evidence codes: IEA electronic annotation

Associated genes (1):
- Baiap2 (brain-specific angiogenesis inhibitor 1-associated protein 2): implicated via orthology, IEA based on BAIAP2 (Hsa)

Disease: developmental and epileptic encephalopathy 120
A developmental and epileptic encephalopathy that is characterized by severe infantile epilepsy, developmental delay, and intellectual disability and that has material basis in heterozygous mutation in the BAIAP2 gene on chromosome 17q25.
Identifier: DOID:0051089
Synonyms: DEE120
Parent terms: is a autosomal dominant disease; is a developmental and epileptic encephalopathy
